GO term: sodium:phosphate symporter activity
Species: Canis lupus familiaris
Database: Gene Ontology annotations
Description: Enables the transfer of a solute or solutes from one side of a membrane to the other according to the reaction: Na+(out) + phosphate(out) = Na+(in) + phosphate(in).
Identifier: GO:0005436
Synonyms: sodium/phosphate symporter activity
Parent terms: is a phosphate transmembrane transporter activity; is a solute:sodium symporter activity
Aspect: molecular function
Evidence codes: IBA biological aspect of ancestor; IEA electronic annotation

Genes annotated directly (4):
- SLC34A1 (solute carrier family 34 member 1): enables, IEA; IBA
- SLC20A1 (solute carrier family 20 member 1): enables, IBA; IEA
- SLC34A3 (solute carrier family 34 member 3): enables, IEA; IBA
- SLC34A2 (solute carrier family 34 member 2): enables, IEA; IBA
